peptidase activator activity
Xenopus tropicalis, Gene Ontology annotations

Binds to and increases the activity of a peptidase.

Identifier: GO:0016504
Parent terms: is a enzyme activator activity; is a peptidase regulator activity
Child terms with annotated genes: deubiquitinase activator activity (2); endopeptidase activator activity (13)
Aspect: molecular function
Evidence codes: IBA biological aspect of ancestor; IEA electronic annotation

Genes annotated directly (4):
- fbln1 (fibulin 1): enables, IEA
- psme4 (proteasome activator subunit 4): enables, IEA; IBA
- pcolce (procollagen C-endopeptidase enhancer): enables, IBA
- pcolce2 (procollagen C-endopeptidase enhancer 2): enables, IBA

Further genes annotated to more specific terms (15):
wdr20, wdr48, LOC116407562, elp2, psme3, LOC108644487, LOC101732196, bad, LOC108648783, psme2, nlrp1, LOC116407632, LOC100487218, psme1, adrm1
